# mitochondrial transmembrane transport

Organism: Mus musculus
Source: Gene Ontology annotations
Aspect: biological process
Evidence codes: IBA biological aspect of ancestor; IDA direct assay; IEA electronic annotation; IMP mutant phenotype; ISO sequence orthology; ISS sequence or structural similarity

The process in which a solute is transported from one side of a membrane to the other into, out of or within a mitochondrion.

Genes annotated directly (9):
- Col6a1 (collagen, type VI, alpha 1): acts upstream of or within, IMP PMID:19519726
- Sfxn2 (sideroflexin 2): involved in, ISS; IEA; ISO
- Sfxn3 (sideroflexin 3): involved in, ISS; IEA; ISO
- Slc25a39 (solute carrier family 25, member 39): involved in, IEA
- Slc25a40 (solute carrier family 25, member 40): involved in, IEA
- Ucp1 (uncoupling protein 1 (mitochondrial, proton carrier)): involved in, IMP PMID:20416274; IDA PMID:23063128; IBA; ISO; 1 more
- Ucp2 (uncoupling protein 2 (mitochondrial, proton carrier)): involved in, ISS; IBA; IEA; ISO
- Vdac1 (voltage-dependent anion channel 1): involved in, IBA; IEA; ISO
- Vdac2 (voltage-dependent anion channel 2): involved in, IBA; ISO

Genes annotated directly: involved in, IBA (4):
Sfxn5 Vdac3 Sfxn4 Ucp3

Further genes annotated to more specific terms (36):
- Timm17a (translocase of inner mitochondrial membrane 17a)
- Pam16 (presequence translocase-asssociated motor 16)
- Sfxn1 (sideroflexin 1)
- Abcb10 (ATP-binding cassette, sub-family B member 10)
- Cpt2 (carnitine palmitoyltransferase 2)
- Timm50 (translocase of inner mitochondrial membrane 50)
- Dnajc19 (DnaJ heat shock protein family (Hsp40) member C19)
- Tomm22 (translocase of outer mitochondrial membrane 22)
- Slc25a29 (solute carrier family 25 (mitochondrial carrier, palmitoylcarnitine transporter), member 29)
- Romo1 (reactive oxygen species modulator 1)
- Tomm34 (translocase of outer mitochondrial membrane 34)
- Samm50 (SAMM50 sorting and assembly machinery component)
- Timm23 (translocase of inner mitochondrial membrane 23)
- Grpel1 (GrpE-like 1, mitochondrial)
- Tomm20l (translocase of outer mitochondrial membrane 20-like)
- Mpc1l (mitochondrial pyruvate carrier 1 like)
- Tomm40 (translocase of outer mitochondrial membrane 40)
- Grpel2 (GrpE-like 2, mitochondrial)
- Tomm20 (translocase of outer mitochondrial membrane 20)
- Slc25a20 (solute carrier family 25 (mitochondrial carnitine/acylcarnitine translocase), member 20)
- Hsp90aa1 (heat shock protein 90, alpha (cytosolic), class A member 1)
- Mpc1 (mitochondrial pyruvate carrier 1)
- Timm44 (translocase of inner mitochondrial membrane 44)
- Tomm40l (translocase of outer mitochondrial membrane 40-like)
- Dnajc15 (DnaJ heat shock protein family (Hsp40) member C15)
- Slc25a2 (solute carrier family 25 (mitochondrial carrier, ornithine transporter) member 2)
- Tomm70a (translocase of outer mitochondrial membrane 70A)
- Slc25a15 (solute carrier family 25 (mitochondrial carrier ornithine transporter), member 15)
- Hspa4 (heat shock protein family A (Hsp70) member 4)
- Mpc2 (mitochondrial pyruvate carrier 2)
- Timm21 (translocase of inner mitochondrial membrane 21)
- Timm17b (translocase of inner mitochondrial membrane 17b)
- Dnlz (DNL-type zinc finger)
- Slc25a38 (solute carrier family 25, member 38)
- Tomm7 (translocase of outer mitochondrial membrane 7)
- Cpt1b (carnitine palmitoyltransferase 1b, muscle)

Identifier: GO:1990542
Parent terms: is a mitochondrial transport; is a transmembrane transport
Child terms with annotated genes: carnitine shuttle (3); import into the mitochondrion (31); export from the mitochondrion (1); mitochondrial L-ornithine transmembrane transport (3)
